Organism: Homo sapiens
Source: Enrichr library GTEx Tissues V8 2023
Set type: genes expressed above or below average in a tissue or tissue sample
Resource: https://gtexportal.org/home/

Up-regulated or higher (100):
- CYB561A3 (cytochrome b561 family member A3)
- TBX3 (T-box transcription factor 3)
- SLC37A2 (solute carrier family 37 member 2)
- AS3MT (arsenite methyltransferase)
- CYP2W1 (cytochrome P450 family 2 subfamily W member 1)
- GIPC2 (GIPC PDZ domain containing family member 2)
- KCNK3 (potassium two pore domain channel subfamily K member 3)
- AMHR2 (anti-Mullerian hormone receptor type 2)
- GSTA3 (glutathione S-transferase alpha 3)
- CYB5B (cytochrome b5 type B)
- GNS (glucosamine (N-acetyl)-6-sulfatase)
- MGARP (mitochondria localized glutamic acid rich protein)
- AADAC (arylacetamide deacetylase)
- MC2R (melanocortin 2 receptor)
- NR5A1 (nuclear receptor subfamily 5 group A member 1)
- ZSWIM5 (zinc finger SWIM-type containing 5)
- TMEM150C (transmembrane protein 150C)
- CIMIP2B (ciliary microtubule inner protein 2B)
- SLC47A1 (solute carrier family 47 member 1)
- LXN (latexin)
- CREBL2 (cAMP responsive element binding protein like 2)
- MAP3K15 (mitogen-activated protein kinase kinase kinase 15)
- ADGRV1 (adhesion G protein-coupled receptor V1)
- CTNNAL1 (catenin alpha like 1)
- ALAD (aminolevulinate dehydratase)
- IDH1 (isocitrate dehydrogenase (NADP(+)) 1)
- FDX1 (ferredoxin 1)
- SREBF1 (sterol regulatory element binding transcription factor 1)
- ABCC3 (ATP binding cassette subfamily C member 3)
- GALM (galactose mutarotase)
- ASB4 (ankyrin repeat and SOCS box containing 4)
- KCNJ5 (potassium inwardly rectifying channel subfamily J member 5)
- RBKS (ribokinase)
- GSTA4 (glutathione S-transferase alpha 4)
- SOAT1 (sterol O-acyltransferase 1)
- RARRES2 (retinoic acid receptor responder 2)
- TSFM (Ts translation elongation factor, mitochondrial)
- TXN2 (thioredoxin 2)
- SMIM14 (small integral membrane protein 14)
- CLRN1 (clarin 1)
- SNTB1 (syntrophin beta 1)
- PLBD2 (phospholipase B domain containing 2)
- C4B (complement C4B (Chido/Rodgers blood group))
- DUSP16 (dual specificity phosphatase 16)
- LONP1 (lon peptidase 1, mitochondrial)
- FNDC4 (fibronectin type III domain containing 4)
- CYP11B2 (cytochrome P450 family 11 subfamily B member 2)
- ZNF117 (zinc finger protein 117)
- AKAP7 (A-kinase anchoring protein 7)
- MRAP (melanocortin 2 receptor accessory protein)
- SEMA6A (semaphorin 6A)
- PAPSS2 (3'-phosphoadenosine 5'-phosphosulfate synthase 2)
- ERV3-1 (endogenous retrovirus group 3 member 1, envelope)
- FDXR (ferredoxin reductase)
- ZNF280A (zinc finger protein 280A)
- SLC16A9 (solute carrier family 16 member 9)
- SLC40A1 (solute carrier family 40 member 1)
- CTSA (cathepsin A)
- TBC1D4 (TBC1 domain family member 4)
- TMEM200A (transmembrane protein 200A)
- PORCN (porcupine O-acyltransferase)
- CYP17A1 (cytochrome P450 family 17 subfamily A member 1)
- NR0B1 (nuclear receptor subfamily 0 group B member 1)
- MRPL33 (mitochondrial ribosomal protein L33)
- SLC8B1 (solute carrier family 8 member B1)
- SERPINA5 (serpin family A member 5)
- RDX (radixin)
- MAP3K5 (mitogen-activated protein kinase kinase kinase 5)
- C2CD2 (C2 calcium dependent domain containing 2)
- FBXO9 (F-box protein 9)
- KLHDC8B (kelch domain containing 8B)
- ALAS1 (5'-aminolevulinate synthase 1)
- EPHX1 (epoxide hydrolase 1)
- PLEKHA5 (pleckstrin homology domain containing A5)
- SCARB1 (scavenger receptor class B member 1)
- CYP11A1 (cytochrome P450 family 11 subfamily A member 1)
- CYP11B1 (cytochrome P450 family 11 subfamily B member 1)
- RGN (regucalcin)
- AKR1B1 (aldo-keto reductase family 1 member B)
- ZNF275 (zinc finger protein 275)
- HSD3B2 (hydroxy-delta-5-steroid dehydrogenase, 3 beta- and steroid delta-isomerase 2)
- KLHL4 (kelch like family member 4)
- CELA1 (chymotrypsin like elastase 1)
- WHRN (whirlin)
- ABCF3 (ATP binding cassette subfamily F member 3)
- SULT2A1 (sulfotransferase family 2A member 1)
- KCNQ1 (potassium voltage-gated channel subfamily Q member 1)
- TKFC (triokinase and FMN cyclase)
- RMDN2 (regulator of microtubule dynamics 2)
- IFITM10 (interferon induced transmembrane protein 10)
- ABCB1 (ATP binding cassette subfamily B member 1)
- HDHD3 (haloacid dehalogenase like hydrolase domain containing 3)
- PEG10 (paternally expressed 10)
- DHCR24 (24-dehydrocholesterol reductase)
- TM7SF2 (transmembrane 7 superfamily member 2)
- KCNN2 (potassium calcium-activated channel subfamily N member 2)
- STAR (steroidogenic acute regulatory protein)
- BST2 (bone marrow stromal cell antigen 2)
- FAM43B (family with sequence similarity 43 member B)
- CYP21A2 (cytochrome P450 family 21 subfamily A member 2)

Set: Adrenal Gland Male 20-29
